Organism: Rattus norvegicus
Source: Rat Genome Database disease ontology annotations
Evidence codes: ISO sequence orthology

Genes annotated directly (1):
- Flii (FLII, actin remodeling protein): ISO from OMIM; ISO from ClinVar PMID:10862770

Disease: dilated cardiomyopathy 2J
A dilated cardiomyopathy characterized by onset of heart failure within the first year of life, with severely reduced left ventricular ejection fractions that has material basis in homozygous or compound heterozygous mutation in the FLII gene on chromosome 17p11.2.
Identifier: DOID:0061414
Synonyms: CMD2J; Dilated Cardiomyopathy 2J
Parent terms: is a autosomal recessive disease; is a dilated cardiomyopathy
